Phenotype: sterile
Organism: Saccharomyces cerevisiae S288C
Source: Saccharomyces Genome Database phenotype annotations
Aspect: observable
The sterile phenotype is the inability to mate with cells of the opposite mating type under conditions that normally promote mating.
Identifier: APO:0000045
Parent terms: is a sexual cycle

Genes whose perturbation gives this phenotype (16):
- ARG82 (inositol polyphosphate multikinase): null, classical genetics PMID:8043104
- FUS3 (mitogen-activated serine/threonine-protein kinase FUS3): null, classical genetics, null allele is sterile in the S288C background due to a mutation at or near KSS1 PMID:1946350
- KSS1 (mitogen-activated serine/threonine-protein kinase KSS1): reduction of function, classical genetics PMID:1628831
- MCM1 (transcription factor MCM1): reduction of function, classical genetics, alpha-specific sterile PMID:3066908
- SIR3 (chromatin-silencing protein SIR3): conditional, classical genetics, elevated temperature (34°C) PMID:6993497
- SIR4 (chromatin-silencing protein SIR4): conditional, classical genetics, elevated temperature (34°C) PMID:6993497
- STE11 (mitogen-activated protein kinase kinase kinase STE11): conditional, classical genetics, elevated temperature (34°C) PMID:6993497
- STE12 (homeodomain family transcription factor STE12): conditional, classical genetics, elevated temperature (34°C) PMID:6993497
- STE13 (Ste13p): null, classical genetics PMID:6339075
- STE18 (Ste18p): dominant negative, classical genetics PMID:1297344; null, classical genetics PMID:2536595; unspecified, classical genetics PMID:7982577
- STE2 (alpha-factor pheromone receptor STE2): conditional, classical genetics, elevated temperature (34°C), haploid specific; mutation causes sterility in MATa cells only PMID:6993497; reduction of function, classical genetics, a cell specific sterility PMID:4595644; reduction of function, classical genetics, mutation overexpressed in ste2 null mutant background PMID:17369365
- STE20 (mitogen-activated protein kinase kinase kinase kinase STE20): null, classical genetics PMID:1464311
- STE3 (Ste3p): reduction of function, classical genetics, alpha cell specific sterility PMID:4595644
- STE4 (G protein subunit beta): conditional, classical genetics, elevated temperature (34°C), mutant produces sterility in both mating types PMID:6993497; dominant negative, classical genetics PMID:1464311
- STE5 (Ste5p): conditional, classical genetics, elevated temperature (34°C) PMID:6993497; null, classical genetics PMID:9501067; reduction of function, classical genetics PMID:9501067
- STE7 (mitogen-activated protein kinase kinase STE7): conditional, classical genetics, elevated temperature (34°C) PMID:6993497; null, classical genetics PMID:12506122
